meninges (part 2 of 4)
Mus musculus, Alliance of Genome Resources curated wild-type expression

Identifier: EMAPA:32660
Parent terms: part of central nervous system
Child terms with annotated genes: spinal cord meninges (141); brain meninges (305); dura mater (31); leptomeninges (74)
Aspect: anatomical structure

Genes expressed here, continued:
- Gpd2: (TS22, RNA in situ) PMID:14681479
- Cln6: (TS28, RNA in situ) PMID:16602821
- Efna5: (TS28, RNA in situ) PMID:16602821; (TS22, RNA in situ) PMID:14681479
- Tsc22d1: (TS22, RNA in situ) PMID:14681479
- Dguok: (TS28, RNA in situ) PMID:16602821
- 9630010G10Rik (RIKEN cDNA 9630010G10 gene): (TS28, RNA in situ) PMID:16602821
- Unc5c: (TS28, RNA in situ) PMID:16602821
- Rnaset2a: (TS22, RNA in situ) PMID:14681479
- Chkb: (TS22, RNA in situ) PMID:14681479
- P3h4: (TS22, RNA in situ) PMID:14681479
- Hmgcs2: (TS22, RNA in situ) PMID:14681479
- Unc13b: (TS28, RNA in situ) PMID:16602821
- Pold1: (TS22, RNA in situ) PMID:14681479
- Yars1: (TS22, RNA in situ) PMID:14681479
- Tmod3: (TS22, RNA in situ) PMID:14681479
- Ccnc: (TS28, RNA in situ) PMID:16602821
- Six3: (TS28, RNA in situ) PMID:16602821
- Nid1: (TS22, RNA in situ) PMID:34321999
- Cnih2: (TS22, RNA in situ) PMID:14681479
- Gba1: (TS27, RNA in situ) PMID:11749048
- Chrnb2: (TS28, RNA in situ) PMID:16602821; (TS22, RNA in situ) PMID:14681479
- Pdk3: (TS22, RNA in situ) PMID:14681479
- Npepps: (TS22, RNA in situ) PMID:14681479
- Ppfia1: (TS28, RNA in situ) PMID:16602821
- Trpv1: (TS28, RNA in situ) PMID:16602821
- Bco1: (TS22, RNA in situ) PMID:14681479
- Gak: (TS28, RNA in situ) PMID:16602821
- Hs3st3a1: (TS22, RNA in situ) PMID:14681479
- Chrna7: (TS28, RNA in situ) PMID:16602821
- Eno1: (TS22, RNA in situ) PMID:14681479; (TS28, RNA in situ) PMID:16602821
- Maob: (TS28, RNA in situ) PMID:16602821
- Dynll1: (TS28, RNA in situ) PMID:16602821
- Bcl6 (B cell leukemia/lymphoma 6): (TS28, RNA in situ) PMID:16602821
- Akap8: (TS22, RNA in situ) PMID:14681479
- Rbfox3: (TS28, RNA in situ) PMID:16602821
- Ache: (TS22, RNA in situ) PMID:14681479
- Rac1: (TS28, RNA in situ) PMID:16602821
- Eif2b3: (TS28, RNA in situ) PMID:16602821
- Stau1: (TS28, RNA in situ) PMID:16602821
- Dgcr2: (TS28, RNA in situ) PMID:16602821
- Fkbp7 (FK506 binding protein 7): (TS28, RNA in situ) PMID:16602821
- Edn3: (TS22, RNA in situ) PMID:34321999
- Trmt9b: (TS28, RNA in situ) PMID:16602821
- Nherf1 (NHERF family PDZ scaffold protein 1): (TS22, RNA in situ) PMID:34321999
- Tnrc6a: (TS22, RNA in situ) PMID:14681479
- Sort1: (TS28, RNA in situ) PMID:16602821
- Pde5a: (TS22, RNA in situ) PMID:14681479
- Il10rb (interleukin 10 receptor, beta): (TS22, RNA in situ) PMID:14681479; (TS22, RNA in situ) PMID:34321999
- Hes3: (TS22, RNA in situ) PMID:14681479
- Uchl1: (TS28, RNA in situ) PMID:16602821
- Ccn2: (TS22, RNA in situ) PMID:34321999
- Aco2: (TS28, RNA in situ) PMID:16602821; (TS22, RNA in situ) PMID:14681479
- Abcb1a: (TS28, RNA in situ) PMID:16602821
- Gphn: (TS28, RNA in situ) PMID:16602821
- Eif4e3: (TS28, RNA in situ) PMID:16602821
- Gsta4: (TS22, RNA in situ) PMID:14681479
- Zfp322a (zinc finger protein 322A): (TS28, RNA in situ) PMID:16602821
- Glo1: (TS28, RNA in situ) PMID:16602821
- Ppp6r2: (TS28, RNA in situ) PMID:16602821
- Snhg1: (TS28, RNA in situ) PMID:16602821
- Ctf1 (cardiotrophin 1): (TS27, RT-PCR) PMID:29029363; (TS25, RT-PCR) PMID:29029363; 1 more
- Cdh11: (TS28, RNA in situ) PMID:16602821; (TS22, RNA in situ) PMID:14681479
- Itih5: (TS22, RNA in situ) PMID:34321999
- Ier5: (TS28, RNA in situ) PMID:16602821
- Ebf1: (TS22, RNA in situ) PMID:14681479
- Klf13: (TS22, RNA in situ) PMID:14681479
- Inmt: (TS22, RNA in situ) PMID:14681479
- Zfp945: (TS28, RNA in situ) PMID:16602821
- D630045J12Rik: (TS28, RNA in situ) PMID:16602821
- Bin1: (TS28, RNA in situ) PMID:16602821
- Dgkz (diacylglycerol kinase zeta): (TS22, RNA in situ) PMID:34321999
- Zfhx3: (TS28, RNA in situ) PMID:16602821
- Bmpr1a: (TS28, RNA in situ) PMID:16602821
- Nlgn3: (TS28, RNA in situ) PMID:16602821
- Drd1: (TS22, RNA in situ) PMID:14681479; (TS28, RNA in situ) PMID:16602821
- Psmc3: (TS22, RNA in situ) PMID:14681479
- Cep192: (TS22, RNA in situ) PMID:34321999
- Eif4ebp1: (TS28, RNA in situ) PMID:16602821
- Ak4: (TS28, RNA in situ) PMID:16602821
- Acot2: (TS22, RNA in situ) PMID:14681479
- Gusb: (TS22, RNA in situ) PMID:14681479
- Por: (TS22, RNA in situ) PMID:14681479
- Wnt10b: (TS22, RNA in situ) PMID:14681479
- Pcdha: (TS22, RNA in situ) PMID:14681479
- Elk3: (TS22, RNA in situ) PMID:14681479; (TS22, RNA in situ) PMID:34321999
- Cdk1: (TS22, RNA in situ) PMID:14681479
- Mcm7: (TS22, RNA in situ) PMID:14681479
- Nptx1: (TS28, RNA in situ) PMID:16602821
- Vps72: (TS28, RNA in situ) PMID:16602821
- Nup50: (TS28, RNA in situ) PMID:16602821
- Pde7b: (TS28, RNA in situ) PMID:16602821
- Mrps22: (TS28, RNA in situ) PMID:16602821
- Ahctf1: (TS28, RNA in situ) PMID:16602821
- Akt2: (TS28, RNA in situ) PMID:16602821
- Bcl2l2: (TS28, RNA in situ) PMID:16602821
- Foxa2: (TS28, RNA in situ) PMID:16602821
- Nrp1 (neuropilin 1): (TS28, RNA in situ) PMID:16602821
- Nedd4l: (TS28, RNA in situ) PMID:16602821
- Ryk: (TS22, RNA in situ) PMID:14681479
- Csrp1: (TS22, RNA in situ) PMID:14681479
- Dnajb9: (TS22, RNA in situ) PMID:14681479
- Trappc10: (TS22, RNA in situ) PMID:14681479
- Plekhb1: (TS28, RNA in situ) PMID:16602821
- Gja1: (TS22, RNA in situ) PMID:34321999; (TS22, RNA in situ) PMID:14681479
- Ccn1: (TS22, RNA in situ) PMID:14681479
- Chrd: (TS28, RNA in situ) PMID:16602821
- Ncoa6: (TS28, RNA in situ) PMID:16602821
- Dpyd: (TS22, RNA in situ) PMID:14681479
- Ptgds: (TS22, RNA in situ) PMID:14681479; (TS22, RNA in situ) PMID:9635428; 3 more
- Crh: (TS28, RNA in situ) PMID:16602821
- Manba: (TS22, RNA in situ) PMID:34321999
- Tmem33: (TS28, RNA in situ) PMID:16602821
- Nkd2 (naked cuticle 2): (TS28, RNA in situ) PMID:16602821
- Rufy3: (TS28, RNA in situ) PMID:16602821
- Bmp5 (bone morphogenetic protein 5): (TS22, RNA in situ) PMID:34321999; (TS24, RNA in situ) PMID:7958439; 2 more
- Tmem109: (TS28, RNA in situ) PMID:16602821
- Cemip: (TS28, RNA in situ) PMID:16602821
- Dusp22: (TS22, RNA in situ) PMID:14681479
- Adsl: (TS28, RNA in situ) PMID:16602821
- Mtpn: (TS22, RNA in situ) PMID:14681479
- Ntn1: (TS28, RNA in situ) PMID:16602821
- Parp2: (TS28, RNA in situ) PMID:16602821
- Cpt1c: (TS28, RNA in situ) PMID:16602821
- Elf3: (TS28, RNA in situ) PMID:16602821
- Ifnar1: (TS22, RNA in situ) PMID:14681479; (TS28, RNA in situ) PMID:16602821
- Sem1: (TS22, RNA in situ) PMID:14681479
- Mki67: (TS22, RNA in situ) PMID:34321999; (TS22, RNA in situ) PMID:14681479
- Nupr1: (TS22, RNA in situ) PMID:34321999
- Pdyn (prodynorphin): (TS28, RNA in situ) PMID:16602821
- Gclc: (TS22, RNA in situ) PMID:14681479
- Senp2: (TS28, RNA in situ) PMID:16602821
- Cnot1: (TS28, RNA in situ) PMID:16602821
- Tcn2: (TS22, RNA in situ) PMID:34321999
- Zbtb20: (TS28, RNA in situ) PMID:16602821
- Gli2 (GLI-Kruppel family member GLI2): (TS28, RNA in situ) PMID:16602821
- Pkd2: (TS28, RNA in situ) PMID:16602821
- Cxcl5: (TS28, RNA in situ) PMID:16602821
- Adcy6: (TS22, RNA in situ) PMID:14681479; (TS28, RNA in situ) PMID:16602821
- Pacsin2: (TS22, RNA in situ) PMID:34321999
- Calu: (TS28, RNA in situ) PMID:16602821
- Fgf6: (TS20, RNA in situ) PMID:19544582
- Ccnd2: (TS28, RNA in situ) PMID:16602821; (TS22, RNA in situ) PMID:14681479; 1 more
- Map3k5: (TS28, RNA in situ) PMID:16602821; (TS22, RNA in situ) PMID:14681479
- Fkbp9: (TS22, RNA in situ) PMID:34321999
- Mbd1 (methyl-CpG binding domain protein 1): (TS28, RNA in situ) PMID:16602821
- Ppp1r11 (protein phosphatase 1, regulatory inhibitor subunit 11): (TS28, RNA in situ) PMID:16602821
- Fyco1: (TS28, RNA in situ) PMID:16602821
- Ess2: (TS28, RNA in situ) PMID:16602821
- Acad8: (TS22, RNA in situ) PMID:14681479
- Lyve1: (TS22, RNA in situ) PMID:34321999; (TS21, immunohistochemistry) PMID:17383624; 3 more
- Adcy3: (TS22, RNA in situ) PMID:14681479
- Eif3a: (TS28, RNA in situ) PMID:16602821
- Foxj2 (forkhead box J2): (TS28, RNA in situ) PMID:16602821; (TS22, RNA in situ) PMID:14681479
- Gtpbp2: (TS28, RNA in situ) PMID:16602821
- Mrps16: (TS28, RNA in situ) PMID:16602821
- Actl6a (actin-like 6A): (TS28, RNA in situ) PMID:16602821
- Wdr13: (TS28, RNA in situ) PMID:16602821
- Pla2g12a: (TS22, RNA in situ) PMID:14681479
- Lhx6: (TS22, RNA in situ) PMID:14681479; (TS28, RNA in situ) PMID:16602821
- Pde1a: (TS22, RNA in situ) PMID:14681479
- Ddx17: (TS28, RNA in situ) PMID:16602821
- Gemin2 (gem nuclear organelle associated protein 2): (TS28, RNA in situ) PMID:16602821
- S1pr2: (TS28, RNA in situ) PMID:16602821
- Napa (N-ethylmaleimide sensitive fusion protein attachment protein alpha): (TS28, RNA in situ) PMID:16602821
- Pecam1: (TS28, RNA in situ) PMID:16602821
- Arhgap5: (TS28, RNA in situ) PMID:16602821; (TS22, RNA in situ) PMID:14681479; 1 more
- Suv39h1: (TS28, RNA in situ) PMID:16602821
- Mettl2: (TS28, RNA in situ) PMID:16602821
- Asf1b: (TS22, RNA in situ) PMID:34321999
- Fam193b: (TS28, RNA in situ) PMID:16602821
- Nckap5l: (TS28, RNA in situ) PMID:16602821
- Cdc6: (TS28, RNA in situ) PMID:16602821
- Pbx3: (TS22, RNA in situ) PMID:34321999
- Lta4h: (TS22, RNA in situ) PMID:14681479
- Ercc4: (TS28, RNA in situ) PMID:16602821
- Drd5: (TS28, RNA in situ) PMID:16602821
- Diras1 (DIRAS family, GTP-binding RAS-like 1): (TS28, RNA in situ) PMID:16602821
- Ptn: (TS22, immunohistochemistry) PMID:7867507; (TS22, RNA in situ) PMID:34321999; 1 more
- App: (TS22, RNA in situ) PMID:14681479
- Foxc1: (TS21, RNA in situ) PMID:14512019; (TS22, RNA in situ) PMID:34321999; 2 more
- Cfh: (TS22, RNA in situ) PMID:34321999; (TS28, RNA in situ) PMID:16602821
- Gna13: (TS28, RNA in situ) PMID:16602821
- Dars1: (TS22, RNA in situ) PMID:14681479
- Abcc5: (TS22, RNA in situ) PMID:14681479
- Cdh18: (TS28, RNA in situ) PMID:16602821
- Chrm5: (TS28, RNA in situ) PMID:16602821
- Rps25: (TS28, RNA in situ) PMID:16602821
- Ptprg: (TS28, RNA in situ) PMID:16602821
- Ide: (TS22, RNA in situ) PMID:14681479
- Icmt: (TS22, RNA in situ) PMID:14681479
- Ndufb6: (TS22, RNA in situ) PMID:14681479
- Ctps1 (cytidine 5'-triphosphate synthase 1): (TS22, RNA in situ) PMID:14681479
- Lrfn5: (TS28, RNA in situ) PMID:16602821
- Pold3: (TS28, RNA in situ) PMID:16602821
- Gart: (TS22, RNA in situ) PMID:14681479
- Rbck1: (TS28, RNA in situ) PMID:16602821
- Ptprd: (TS22, RNA in situ) PMID:14681479
- Lipg: (TS22, RNA in situ) PMID:14681479
- Neurog3: (TS22, RNA in situ) PMID:14681479
- Penk: (TS28, RNA in situ) PMID:16602821
- Agt: (TS28, RNA in situ) PMID:16602821
- Cryzl1: (TS22, RNA in situ) PMID:14681479
- C130023C23Rik: (TS28, RNA in situ) PMID:16602821
- Gpr101: (TS22, RNA in situ) PMID:14681479
- Atoh1: (TS28, RNA in situ) PMID:16602821
- Ppm1g: (TS28, knock-in reporter)
- Mpdz: (TS28, RNA in situ) PMID:16602821
- Ulk1: (TS28, RNA in situ) PMID:16602821
- F2r: (TS28, RNA in situ) PMID:16602821
- Bnip3: (TS28, RNA in situ) PMID:16602821
- Slc38a4 (solute carrier family 38, member 4): (TS22, RNA in situ) PMID:34321999
- Spag9: (TS28, RNA in situ) PMID:16602821
- Akt1: (TS28, RNA in situ) PMID:16602821
- Arg1: (TS28, RNA in situ) PMID:16602821
- Tfap2b: (TS28, RNA in situ) PMID:16602821
- Pclo: (TS28, RNA in situ) PMID:16602821
- Mecp2 (methyl CpG binding protein 2): (TS28, RNA in situ) PMID:16602821; (TS22, RNA in situ) PMID:14681479
- Snrk (SNF related kinase): (TS28, RNA in situ) PMID:16602821
- Abhd4: (TS28, RNA in situ) PMID:16602821
- Csl: (TS22, RNA in situ) PMID:14681479
- Sncb: (TS28, RNA in situ) PMID:16602821
- Pou3f4 (POU domain, class 3, transcription factor 4): (TS28, RNA in situ) PMID:16602821
- Mcfd2: (TS28, RNA in situ) PMID:16602821
- Lhfpl2: (TS22, RNA in situ) PMID:34321999
- Ccl12: (TS28, RNA in situ) PMID:16602821
- Lamc3: (TS28, RNA in situ) PMID:16602821; (TS22, RT-PCR) PMID:23472759
- Dusp6: (TS28, RNA in situ) PMID:16602821
- Aldoc: (TS28, RNA in situ) PMID:16602821; (TS22, RNA in situ) PMID:14681479
- Sparcl1: (TS28, RNA in situ) PMID:16602821
- Nomo1: (TS28, RNA in situ) PMID:16602821
- Esrra: (TS28, knock-in reporter)
- Ctnna1: (TS22, RNA in situ) PMID:14681479; (TS22, RNA in situ) PMID:34321999
- Phc1: (TS22, RNA in situ) PMID:14681479
- Nr4a2: (TS28, RNA in situ) PMID:16602821
- Trib2: (TS28, RNA in situ) PMID:16602821
- Ulk2: (TS22, RNA in situ) PMID:14681479
- Csnk2a2: (TS22, RNA in situ) PMID:14681479
- Fzd8: (TS28, knock-in reporter)
- Cacna2d3: (TS22, RNA in situ) PMID:34321999
- Mif: (TS22, RNA in situ) PMID:14681479; (TS28, RNA in situ) PMID:16602821
- Stk25: (TS22, RNA in situ) PMID:14681479
- Zfp758: (TS28, RNA in situ) PMID:16602821
- Tph2: (TS28, RNA in situ) PMID:16602821
- Vegfb (vascular endothelial growth factor B): (TS28, RNA in situ) PMID:16602821
- Hes6 (hairy and enhancer of split 6): (TS28, RNA in situ) PMID:16602821
- Fermt3: (TS22, RNA in situ) PMID:34321999
- Boc (BOC cell adhesion associated, oncogene regulated): (TS28, RNA in situ) PMID:16602821
- Shh: (TS28, RNA in situ) PMID:16602821; (TS22, RNA in situ) PMID:14681479
- Csnk1d: (TS28, RNA in situ) PMID:16602821
- Crb1: (TS22, RNA in situ) PMID:34321999; (TS22, RNA in situ) PMID:14681479
- Ywhag (tyrosine 3-monooxygenase/tryptophan 5-monooxygenase activation protein, gamma polypeptide): (TS22, RNA in situ) PMID:14681479
- Shroom1: (TS22, RNA in situ) PMID:14681479
- Hoxa9: (TS28, RNA in situ) PMID:16602821; (TS22, RNA in situ) PMID:14681479
- Acp2 (acid phosphatase 2, lysosomal): (TS28, RNA in situ) PMID:16602821
- Drd4: (TS28, RNA in situ) PMID:16602821
- Clstn1: (TS28, RNA in situ) PMID:16602821
- Atp1b1: (TS28, RNA in situ) PMID:16602821
- Bicd2: (TS28, RNA in situ) PMID:16602821
- Psen2: (TS28, RNA in situ) PMID:16602821
- Pttg1ip: (TS22, RNA in situ) PMID:14681479; (TS22, RNA in situ) PMID:34321999
- Lamb2: (TS22, RNA in situ) PMID:34321999; (TS22, RT-PCR) PMID:23472759
- Cited2: (TS22, RNA in situ) PMID:14681479
- Eif2b1: (TS28, RNA in situ) PMID:16602821
- Gata6: (TS28, RNA in situ) PMID:16602821
- Papola: (TS22, RNA in situ) PMID:14681479
- Tst: (TS22, RNA in situ) PMID:14681479
- Aif1: (TS20, immunohistochemistry) PMID:40934928
- Med1: (TS28, RNA in situ) PMID:16602821
- Eif3h: (TS28, RNA in situ) PMID:16602821
- C130051G18Rik: (TS28, RNA in situ) PMID:16602821
- Kcnab2: (TS28, RNA in situ) PMID:16602821
- Slc6a13: (TS22, RNA in situ) PMID:34321999; (TS22, RNA in situ) PMID:14681479
- Tnk2: (TS28, RNA in situ) PMID:16602821
- Atp11a: (TS28, RNA in situ) PMID:16602821
- Smim11: (TS22, RNA in situ) PMID:14681479
- Zscan22: (TS28, RNA in situ) PMID:16602821
- Camk2d: (TS28, RNA in situ) PMID:16602821
- 1810015C11Rik (RIKEN cDNA 1810015C11 gene): (TS28, RNA in situ) PMID:16602821
- Tymp: (TS28, RNA in situ) PMID:16602821
- Spock3: (TS28, RNA in situ) PMID:16602821
- Hgh1: (TS28, RNA in situ) PMID:16602821
- Fzd7: (TS22, RNA in situ) PMID:14681479
- Lhx2: (TS28, RNA in situ) PMID:16602821
- Son: (TS22, RNA in situ) PMID:14681479
- Nudt2: (TS22, RNA in situ) PMID:14681479
- Sfswap: (TS28, RNA in situ) PMID:16602821
- Adar: (TS28, RNA in situ) PMID:16602821
- Nkx2-4: (TS22, RNA in situ) PMID:14681479
- Col1a1: (TS20, RNA in situ) PMID:8785585; (TS22, RNA in situ) PMID:1879363; 1 more
- Pln: (TS22, RNA in situ) PMID:14681479
- Dpf3: (TS28, RNA in situ) PMID:16602821
- Sema3c: (TS28, RNA in situ) PMID:16602821; (TS22, RNA in situ) PMID:14681479
- Tmem9: (TS28, RNA in situ) PMID:16602821
- Arpc1a (actin related protein 2/3 complex, subunit 1A): (TS28, RNA in situ) PMID:16602821
- Atp6v0c: (TS28, RNA in situ) PMID:16602821
- Agtr1a (angiotensin II receptor, type 1a): (TS28, RNA in situ) PMID:16602821
- Tlx3: (TS28, RNA in situ) PMID:16602821
- Cacna1g: (TS28, RNA in situ) PMID:16602821
- Ccl5: (TS28, RNA in situ) PMID:16602821
- Ncor1: (TS28, RNA in situ) PMID:16602821
- Camk2a: (TS28, RNA in situ) PMID:16602821
- Csnk2a1: (TS28, RNA in situ) PMID:16602821
- Rasgrf1: (TS28, RNA in situ) PMID:16602821
- Alk: (TS28, RNA in situ) PMID:16602821
- Guca1a: (TS28, RNA in situ) PMID:16602821
- Zyx: (TS22, RNA in situ) PMID:34321999
- Foxd1: (TS28, RNA in situ) PMID:16602821; (TS22, RNA in situ) PMID:14681479; 1 more
- Igf1: (TS28, RNA in situ) PMID:16602821
- Rab5b: (TS28, RNA in situ) PMID:16602821
- Sema3b: (TS28, RNA in situ) PMID:16602821
- S1pr1: (TS28, RNA in situ) PMID:16602821
- Wdr12: (TS28, RNA in situ) PMID:16602821
- Calm2: (TS22, RNA in situ) PMID:14681479
- Plk3: (TS28, RNA in situ) PMID:16602821
- Ascl2: (TS22, RNA in situ) PMID:14681479
- Map2: (TS28, RNA in situ) PMID:16602821
- Ifit1: (TS22, RNA in situ) PMID:14681479
- Nt5c1a: (TS22, RNA in situ) PMID:14681479
- Cdk17 (cyclin dependent kinase 17): (TS28, RNA in situ) PMID:16602821
- Csf1r: (TS28, RNA in situ) PMID:16602821
- Gramd1a: (TS22, RNA in situ) PMID:34321999
- Cybrd1: (TS28, RNA in situ) PMID:16602821
- Plcd3: (TS22, RNA in situ) PMID:14681479
- Dusp2 (dual specificity phosphatase 2): (TS28, RNA in situ) PMID:16602821
- Th: (TS28, RNA in situ) PMID:16602821
- Clcn1: (TS28, RNA in situ) PMID:16602821
- Nsmf: (TS28, RNA in situ) PMID:16602821
- Dgkg (diacylglycerol kinase, gamma): (TS28, RNA in situ) PMID:16602821; (TS22, RNA in situ) PMID:14681479
- Kank2: (TS22, RNA in situ) PMID:34321999
- Numbl: (TS28, RNA in situ) PMID:16602821
- Metrnl: (TS28, RNA in situ) PMID:16602821
- Ern2: (TS28, RNA in situ) PMID:16602821
- Pkm: (TS22, RNA in situ) PMID:14681479
- Ppp2cb: (TS28, RNA in situ) PMID:16602821
- Sirt7: (TS28, RNA in situ) PMID:16602821
- Atp5mf: (TS28, RNA in situ) PMID:16602821
- Sdc1: (TS20, immunohistochemistry) PMID:7867507
- Idh2: (TS22, RNA in situ) PMID:14681479
- Map2k2: (TS22, RNA in situ) PMID:14681479
- Suox: (TS22, RNA in situ) PMID:14681479
- Hand1: (TS22, RNA in situ) PMID:14681479
- Prkar2b: (TS28, RNA in situ) PMID:16602821
- Celsr3: (TS28, RNA in situ) PMID:16602821
- Nedd8: (TS28, RNA in situ) PMID:16602821
- Wnt1: (TS28, RNA in situ) PMID:16602821
- Cdkn2b: (TS28, RNA in situ) PMID:16602821
- Plxnc1: (TS28, RNA in situ) PMID:16602821; (TS22, RNA in situ) PMID:17953485; 1 more
- Ly6k: (TS28, RNA in situ) PMID:16602821
- Foxp3: (TS28, RNA in situ) PMID:16602821
- Cbln3: (TS28, RNA in situ) PMID:16602821
- Epb41l3: (TS28, RNA in situ) PMID:16602821
- Atf7 (activating transcription factor 7): (TS28, RNA in situ) PMID:16602821
- Nrip1: (TS22, RNA in situ) PMID:14681479; (TS28, RNA in situ) PMID:16602821
- Bahcc1: (TS28, RNA in situ) PMID:16602821
- Dusp1: (TS28, RNA in situ) PMID:16602821
- Pmel: (TS22, RNA in situ) PMID:14681479
- Edf1: (TS28, RNA in situ) PMID:16602821
- Marcksl1: (TS22, RNA in situ) PMID:14681479; (TS28, RNA in situ) PMID:16602821
- Atm: (TS28, RNA in situ) PMID:16602821
- Olig1: (TS28, RNA in situ) PMID:16602821
- Ldha: (TS22, RNA in situ) PMID:14681479
- Etv5 (ets variant 5): (TS28, RNA in situ) PMID:16602821
- Rnaseh1: (TS28, RNA in situ) PMID:16602821
- S1pr4: (TS28, RNA in situ) PMID:16602821
- Enc1 (ectodermal-neural cortex 1): (TS22, RNA in situ) PMID:14681479; (TS28, RNA in situ) PMID:16602821
- Arl4c: (TS28, RNA in situ) PMID:16602821
- Lmbr1l: (TS28, knock-in reporter)
- Bmpr2: (TS28, RNA in situ) PMID:16602821
- Ccr4: (TS28, RNA in situ) PMID:16602821
- Ca11: (TS22, RNA in situ) PMID:14681479
- Ptpn5 (protein tyrosine phosphatase, non-receptor type 5): (TS28, RNA in situ) PMID:16602821
- Pgk1: (TS22, RNA in situ) PMID:14681479
- Myc: (TS28, RNA in situ) PMID:16602821
- Pde1c: (TS28, RNA in situ) PMID:16602821
- Cdkn2c: (TS22, RNA in situ) PMID:14681479; (TS28, RNA in situ) PMID:16602821
- Intu: (TS28, RNA in situ) PMID:16602821
- Fam171b (family with sequence similarity 171, member B): (TS28, RNA in situ) PMID:16602821
- Dclk2: (TS22, RNA in situ) PMID:14681479
- Zic4: (TS28, RNA in situ) PMID:16602821
- Wnt9a: (TS22, RNA in situ) PMID:14681479
- Ogt: (TS22, RNA in situ) PMID:14681479
- Tbx3: (TS28, RNA in situ) PMID:16602821
- Pkia (protein kinase inhibitor, alpha): (TS22, RNA in situ) PMID:14681479
- Csnk1e: (TS28, RNA in situ) PMID:16602821
- Dcn (decorin): (TS28, RNA in situ) PMID:16602821; (TS22, RNA in situ) PMID:14681479; 4 more
- Eif2b5: (TS28, RNA in situ) PMID:16602821
- Rhog (ras homolog family member G): (TS22, RNA in situ) PMID:34321999
- Ptch1 (patched 1): (TS28, RNA in situ) PMID:16602821
- Dcc: (TS28, RNA in situ) PMID:16602821
- Kif5b: (TS22, RNA in situ) PMID:14681479
- Eed: (TS28, RNA in situ) PMID:16602821
- Crxos: (TS28, RNA in situ) PMID:16602821
- Pdgfra (platelet derived growth factor receptor, alpha polypeptide): (TS22, RNA in situ) PMID:14681479
- Dbnl: (TS28, RNA in situ) PMID:16602821
- Smpd4: (TS22, RNA in situ) PMID:14681479
- Vsx2: (TS28, RNA in situ) PMID:16602821
- Ppp4r3b: (TS28, RNA in situ) PMID:16602821
- Ndufb11: (TS28, RNA in situ) PMID:16602821
- Ptprm: (TS22, RNA in situ) PMID:14681479; (TS22, RNA in situ) PMID:9510027; 2 more
- Plcl2: (TS22, RNA in situ) PMID:14681479
- Pcbp3: (TS22, RNA in situ) PMID:14681479
- Msmo1: (TS28, RNA in situ) PMID:16602821
- Grm8: (TS28, RNA in situ) PMID:16602821
- Sesn2: (TS28, RNA in situ) PMID:16602821
- Zfpm1: (TS22, RNA in situ) PMID:14681479
- Cacna1s (calcium channel, voltage-dependent, L type, alpha 1S subunit): (TS28, RNA in situ) PMID:16602821
- Map2k4: (TS22, RNA in situ) PMID:14681479
- Crhr2: (TS28, RNA in situ) PMID:16602821
- Pip5k1a: (TS22, RNA in situ) PMID:14681479
- Dmtn: (TS28, RNA in situ) PMID:16602821
- Myod1 (myogenic differentiation 1): (TS22, RNA in situ) PMID:14681479
- Prr12: (TS28, RNA in situ) PMID:16602821
- Sall2: (TS28, RNA in situ) PMID:16602821
- Slc6a12 (solute carrier family 6 (neurotransmitter transporter, betaine/GABA), member 12): (TS22, RNA in situ) PMID:14681479
- Gata2: (TS22, RNA in situ) PMID:14681479
- Gm4129: (TS28, RNA in situ) PMID:16602821
- Npy2r: (TS28, RNA in situ) PMID:16602821
- Slc16a1: (TS22, RNA in situ) PMID:14681479
- Ackr1: (TS28, RNA in situ) PMID:16602821
- Cops7b: (TS28, RNA in situ) PMID:16602821
- Rhbdl3 (rhomboid like 3): (TS28, RNA in situ) PMID:16602821
- Acvr1: (TS28, RNA in situ) PMID:16602821
- Fem1b: (TS28, RNA in situ) PMID:16602821
- Akna: (TS28, RNA in situ) PMID:16602821
- Scg2: (TS28, RNA in situ) PMID:16602821
- Tspan14: (TS28, RNA in situ) PMID:16602821
- Smad6: (TS28, RNA in situ) PMID:16602821
- Lzts3: (TS28, RNA in situ) PMID:16602821
- Otp: (TS22, RNA in situ) PMID:14681479
- Postn (periostin, osteoblast specific factor): (TS22, RNA in situ) PMID:15907457; (TS22, RNA in situ) PMID:34321999
- Mylk: (TS28, RNA in situ) PMID:16602821
- Evx2: (TS28, RNA in situ) PMID:16602821
- Adcy5 (adenylate cyclase 5): (TS22, RNA in situ) PMID:14681479
- Sim1: (TS28, RNA in situ) PMID:16602821
- Gsx1: (TS22, RNA in situ) PMID:14681479
- Glud1: (TS28, RNA in situ) PMID:16602821
- Laptm4b (lysosomal-associated protein transmembrane 4B): (TS22, RNA in situ) PMID:34321999
- H4c9: (TS22, RNA in situ) PMID:34321999
- Zbtb18: (TS28, RNA in situ) PMID:16602821
- Srgap3: (TS28, RNA in situ) PMID:16602821
- Wfdc2: (TS28, RNA in situ) PMID:16602821
- Tff3: (TS22, RNA in situ) PMID:14681479
- Cdh1: (TS22, RNA in situ) PMID:14681479; (TS24, knock-in reporter) PMID:15673570; 1 more
- Hspb8: (TS22, RNA in situ) PMID:14681479
- Rorb: (TS28, RNA in situ) PMID:16602821
- Pofut3 (protein O-fucosyltransferase 3): (TS28, RNA in situ) PMID:16602821
- Hoxa2 (homeobox A2): (TS22, RNA in situ) PMID:14681479
- Elavl1: (TS28, RNA in situ) PMID:16602821
- Col6a2: (TS23, RNA in situ) PMID:8806434
- Foxo1: (TS28, RNA in situ) PMID:16602821
- Paox: (TS28, RNA in situ) PMID:16602821
- Cdc73: (TS28, RNA in situ) PMID:16602821
- Top2b: (TS28, RNA in situ) PMID:16602821
- Sucla2: (TS22, RNA in situ) PMID:14681479
- Trim9: (TS28, RNA in situ) PMID:16602821
- Wdr46: (TS28, RNA in situ) PMID:16602821
- Lamp2: (TS22, RNA in situ) PMID:34321999; (TS28, RNA in situ) PMID:16602821
- Plxna3: (TS28, RNA in situ) PMID:16602821
- Suclg2: (TS22, RNA in situ) PMID:14681479
- Pitpnc1: (TS28, RNA in situ) PMID:16602821
- Sema4d: (TS28, RNA in situ) PMID:16602821
- Efnb3: (TS28, RNA in situ) PMID:16602821; (TS22, RNA in situ) PMID:17953485; 1 more
- Bmyc: (TS28, RNA in situ) PMID:16602821
- Zfyve19: (TS28, RNA in situ) PMID:16602821
- Psmg1: (TS28, RNA in situ) PMID:16602821
- S100a4: (TS20, RNA in situ) PMID:7615639
- Zbtb16: (TS22, RNA in situ) PMID:14681479
- Flt4: (TS28, RNA in situ) PMID:16602821
- Pld3: (TS22, RNA in situ) PMID:14681479
- Ppm1e: (TS28, RNA in situ) PMID:16602821
- Dusp16: (TS28, RNA in situ) PMID:16602821
- Cldn5: (TS28, RNA in situ) PMID:16602821; (TS22, RNA in situ) PMID:34321999
- Ostf1: (TS28, knock-in reporter) PMID:28936620
- Odc1: (TS22, RNA in situ) PMID:14681479; (TS28, RNA in situ) PMID:16602821
- Pofut2 (protein O-fucosyltransferase 2): (TS22, RNA in situ) PMID:14681479
- Tgfbr3 (transforming growth factor, beta receptor III): (TS22, RNA in situ) PMID:34321999
- Brdt: (TS28, RNA in situ) PMID:16602821
- Tek: (TS28, RNA in situ) PMID:16602821; (TS20, RNA in situ) PMID:7647376
- Cyp4v3: (TS28, RNA in situ) PMID:16602821
- Camk1g (calcium/calmodulin-dependent protein kinase I gamma): (TS28, RNA in situ) PMID:16602821
- Dusp18: (TS28, RNA in situ) PMID:16602821
- Dhh: (TS28, RNA in situ) PMID:16602821
- Or1e21: (TS28, RNA in situ) PMID:16602821
- Pacsin1: (TS28, RNA in situ) PMID:16602821
- Neto1: (TS22, RNA in situ) PMID:34321999
- Dnajc16: (TS22, RNA in situ) PMID:14681479
- Sult2b1: (TS22, RNA in situ) PMID:14681479
- Adipor2: (TS28, knock-in reporter)
- Col20a1: (TS28, RNA in situ) PMID:16602821
- Sez6: (TS28, RNA in situ) PMID:16602821
- Steap1: (TS28, RNA in situ) PMID:16602821
- Bnip3l: (TS28, RNA in situ) PMID:16602821
- En2: (TS28, RNA in situ) PMID:16602821
- Lamb3: (TS28, RNA in situ) PMID:16602821; (TS22, RT-PCR) PMID:23472759
- Bmp2: (TS25, RT-PCR) PMID:29029363; (TS23, RNA in situ) PMID:14512019; 3 more
- Stmn3 (stathmin-like 3): (TS22, RNA in situ) PMID:14681479
- Rbp4 (retinol binding protein 4, plasma): (TS28, RNA in situ) PMID:16602821
- Exosc6: (TS28, RNA in situ) PMID:16602821
- Hacd3: (TS28, RNA in situ) PMID:16602821
- Nt5c2: (TS22, RNA in situ) PMID:14681479
- Septin6 (septin 6): (TS28, RNA in situ) PMID:16602821
- Hgsnat: (TS28, RNA in situ) PMID:16602821
- Slc16a6 (solute carrier family 16 (monocarboxylic acid transporters), member 6): (TS28, RNA in situ) PMID:16602821; (TS22, RNA in situ) PMID:14681479
- Ipo8 (importin 8): (TS28, RNA in situ) PMID:16602821
- Abcb7: (TS28, RNA in situ) PMID:16602821
- Pparg: (TS22, RNA in situ) PMID:14681479
- Nisch: (TS28, RNA in situ) PMID:16602821
- Dlg4 (discs large MAGUK scaffold protein 4): (TS28, RNA in situ) PMID:16602821
- Prkcd: (TS28, RNA in situ) PMID:16602821
- Cdk5r1: (TS22, RNA in situ) PMID:14681479
- Elovl5: (TS22, RNA in situ) PMID:14681479
- Eva1c: (TS22, RNA in situ) PMID:14681479
- Fstl5: (TS28, RNA in situ) PMID:16602821
- Dbt: (TS22, RNA in situ) PMID:14681479
- Elavl3: (TS28, RNA in situ) PMID:16602821
- Galnt1: (TS28, RNA in situ) PMID:16602821
- Klf5: (TS24, RNA in situ) PMID:10767086; (TS23, RNA in situ) PMID:10767086
